SFSWAP
Homo sapiens, miEAA, miRTarBase mature

microRNAs (3):
hsa-let-7a-5p, hsa-miR-183-5p, hsa-miR-218-5p
